# pulmonary venoocclusive disease 2

Organism: Drosophila melanogaster
Source: Alliance of Genome Resources disease annotations
Evidence codes: IEA electronic annotation

A pulmonary venoocclusive disease that has material basis in homozygous or compound heterozygous mutation in the EIF2AK4 gene on chromosome 15q15 and that is characterized histologically by widespread fibrous intimal proliferation of septal veins and preseptal venules, and is frequently associated with pulmonary capillary dilatation and proliferation.

Associated genes (1):
- Gcn2 (Gcn2): implicated via orthology, IEA based on EIF2AK4 (Hsa)

Identifier: DOID:0081269
Synonyms: EIF2AK4-RELATED CONDITION; EIF2AK4-RELATED DISORDERS; Familial Pulmonary Capillary Hemangiomatosis; Pulmonary Venoocclusive Disease 2, Autosomal Recessive; PVOD2
Parent terms: is a autosomal recessive disease; is a capillary hemangioma; is a pulmonary venoocclusive disease; is a Lung Neoplasms
